Organism: Mus musculus
Source: MSigDB 2026.2.Mm, Mammalian Phenotype Ontology

Members (584):
1700034E13Rik, 2010003K11Rik, 2610008E11Rik, a, Aass, Abcb11, Abcb4, Abcc2, Abcd3, Abcg5, Abcg8, Abhd6, Acan, Acot12, Acox1, Acoxl, Acsl5, Acsm3, Acvrl1, Ada, Adamts3, Adar, Adgrl4, Adh6a, Adrb2,
Afdn, Agl, Agpat2, Agt, Ahr, Aida, Aip, Akap13, Akr1b7, Alkbh7, Alms1, Amacr, Angptl3, Ank1, Anks6, Arb2a, Arf6, Arg1, Arhgap1, Arhgef2, Arid3a, Arid4a, Arih2, Arnt2, Asic3,
Asxl1, Atp11a, Atp5if1, Atp6ap2, Atp8b1, Atr, Babam1, Bag1, Bag3, Barx1, Bbs2, Bbs4, Bcar1, Bckdk, Bcs1l, Bhlha15, Bhmt, Bmp5, Bmpr1b, Bpnt1, Brat1, Brd1, Bscl2, Bsg, Bst2,
Btbd2, C1qtnf2, C1qtnf7, C9orf72, Cacna1c, Cacna1i, Cand1, Casp8, Cav1, Cbfb, Cbs, Ccbe1, Ccdc124, Ccdc134, Ccdc154, Ccdc198, Ccdc3, Ccdc92, Ccng1, Ccr2, Cd36, Cdh11, Cdh5, Cdk13, Cdk5rap3,
Ces1d, Ces2a, Chchd2, Chordc1, Chst14, Chst2, Chsy1, Ciapin1, Clasp1, Clca2, Clcnkb, Cldn12, Cln8, Clspn, Cnot3, Cnot6l, Col1a1, Col2a1, Cox5b, Cpe, Crbn, Creld2, Cthrc1, Ctsa, Ctsg,
Cxcl14, Cxcr2, Cybrd1, Cyp11b1, Cyp19a1, Cyp1a1, Cyp27a1, Cyp2c70, Cyp4v3, Cysltr2, Dagla, Ddrgk1, Decr1, Dedd, Dennd1a, Dguok, Dhfr, Dicer1, Dlk1, Dmd, Dnajb9, Dnajc15, Dnase1l3, Dnmt3b, Drd2,
Duox2, Dusp1, Dyrk1a, Ecsit, Efemp1, Egr1, Eif2ak4, Eif3e, Eif3m, Eif4b, Eif6, Eloa, Entpd5, Epha3, Epha6, Epo, Epor, Ercc5, Ern1, Esr2, Etv6, Extl3, Fabp2, Fabp5, Fabp6,
Fads2, Fah, Fas, Fasl, Fbxl3, Fbxo38, Fech, Ffar3, Ffar4, Fgd5, Fgf13, Fgf21, Fgl1, Fhip2b, Flcn, Fli1, Fmo5, Fnip1, Foxp3, Fubp1, G0s2, G6pc1, Gab1, Gal3st1, Galnt3,
Gapvd1, Garem1, Gata1, Gba1, Gcgr, Gfi1b, Gh, Ghr, Glb1, Glmp, Gm16364, Gna15, Gnmt, Gpat3, Gpc1, Gper1, Gpi1, Gpr101, Gpr12, Gpr45, Gpr61, Grb10, Grb14, Greb1l, Grik5,
Grn, Gstz1, Gtf2ird1, Hacd3, Hacl1, Hadha, Hcfc2, Hectd3, Helz2, Hemgn, Hgf, Hgsnat, Hif1an, Hint2, Hlx, Hmgb1, Hmgcs2, Hnf1a, Hoxa4, Hoxc13, Hpcal1, Id3, Ids, Ifitm1, Igf2,
Igf2bp2, Igf2r, Igfbp2, Igfbp3, Iigp1c, Ikbkb, Ikzf1, Il17a, Il17ra, Il18bp, Il1r1, Il9, Il9r, Ilrun, Ing5, Insr, Irag1, Irf8, Jak1, Jak2, Jarid2, Jund, Jup, Kat6a, Kbtbd2,
Kcnn4, Kcnq1ot1, Kdm1a, Kif9, Kiss1r, Kitl, Kl, Klf1, Klf3, Klf6, Kmt2a, Kmt2b, Kras, Krt18, Lactb2, Lcn2, Ldha, Ldlr, Lep, Lepr, Letmd1, Lgals3, Lgmn, Lgr4, Lhcgr,
Lhx2, Lig1, Lipa, Lncenc1, Lpin1, Lrp6, Lrrc8c, Lsr, Lta, Luc7l, Macroh2a2, Maf, Malrd1, Mapk14, Mapk6, Mapk8ip1, Marveld2, Mat1a, Mbd5, Mbtd1, Mc4r, Mdk, Mdm2, Mecp2, Meis1,
Meis2, Meis3, Met, Mettl23, Mettl6, Mgat3, Mlxipl, Mocos, Msi2, Mss51, Mstn, Mta1, Mtap, Mthfd2, Mtss1, Muc5b, Mvk, Myb, Mycn, Nadk2, Ncoa3, Ncoa6, Ncor1, Ndfip1, Negr1,
Neil1, Nf1, Nfe2l1, Nfe2l2, Nfic, Nlrp3, Nodal, Nono, Nos3, Notch3, Npbwr1, Npc1, Npy6r, Nr1h3, Nr1h4, Nthl1, Nup210, Nup42, Nwd1, Oca2, Opa3, Oprl1, Or12d17, Orm2, Osmr,
Otc, Padi4, Pank1, Pappa2, Parp2, Pax6, Pbrm1, Pbx1, Pck1, Pdcd1, Pdcd7, Pde5a, Pdgfb, Pdlim7, Pex1, Pex7, Pfkm, Phkb, Phkg1, Pign, Pik3c2g, Pkd2, Pkdcc, Pkhd1, Pla1a,
Pla2g1b, Plaat1, Plaat3, Plekhn1, Plxna4, Pnlip, Pof1b, Pogz, Pou2f1, Ppa1, Ppara, Pparg, Ppargc1b, Ppp2r5a, Ppt2, Prdx5, Prep, Prex1, Prl, Prox1, Psap, Pstpip1, Ptn, Ptpn11, Pygl,
Pzp, Raf1, Rap1gds1, Rasgrp1, Rb1, Rbbp4, Rbm10, Rcan2, Rdh1, Rdh10, Reg3b, Rela, Retnlb, Rgl1, Rgs9, Rigi, Rnaseh2b, Rpl5, Rps27l, Runx2, Rxra, Saa3, Sart1, Sbf1, Sc5d,
Scg5, Scp2, Sec61a1, Selenbp1, Sema6c, Senp1, Serpina12, Sertad2, Sgms1, Sgsh, Sh3pxd2a, Shank1, Shld1, Siah1a, Sik3, Sinhcaf, Sirt7, Slc13a1, Slc20a1, Slc25a17, Slc25a24, Slc29a3, Slc37a4, Slc39a14, Slc5a10,
Slc9b1, Smap1, Smg1, Smpd1, Snap25, Snhg14, Snord50a, Snord50b, Snx27, Socs1, Socs3, Sod2, Sowaha, Sox17, Sox21, Sp3, Spen, Spi1, Spin4, Spta1, Sptb, Sptbn1, Sqstm1, Sra1, Ssr1,
St14, Stard10, Stard4, Stat5b, Steap4, Stk11, Stx2, Sufu, Sugp1, Taar8b, Taar8c, Tacc3, Tbl1xr1, Tbx3, Tcea1, Tet2, Tgfbr2, Thoc2, Thra, Tiparp, Tkt, Tle4, Tmed6, Tmem107, Tmem248,
Tmem263, Tmod3, Tnf, Tnfaip8l1, Tnfrsf11a, Tnip1, Tnn, Tox, Tph2, Traf6, Trap1, Trex1, Trim37, Trim61, Trp53, Trp53inp1, Trp53inp2, Tsc1, Tsc2, Ttc7, Txnip, Tysnd1, Uaca, Ube2g1, Ubqln4,
Ubtf, Ufl1, Urah, Uros, Wars1, Wbp11, Wdfy2, Wdfy3, Wdr11, Wdr49, Whrn, Wipi1, Wnt5a, Wt1, Wwox, Xbp1, Xirp2, Xpa, Xrcc5, Xylt2, Ybx1, Ythdf3, Zbed6, Zbtb16, Zbtb22,
Zc3h8, Zdhhc13, Zfc3h1, Zfp236, Zfp521, Zfpm1, Zfpm2, Zrsr2, Zscan10

Gene set: MP_ABNORMAL_LIVER_SIZE
anomaly in the average size of the liver
Exact source: MP:0004848
